Organism: Homo sapiens
Source: Harmonizome dataset Reactome Pathways 2014
Set type: pathway

Genes (19):
- STAT5B (signal transducer and activator of transcription 5B)
- CUX1 (cut like homeobox 1)
- LRRFIP1 (LRR binding FLII interacting protein 1)
- STAT5A (signal transducer and activator of transcription 5A)
- ZMYM2 (zinc finger MYM-type containing 2)
- PIK3R1 (phosphoinositide-3-kinase regulatory subunit 1)
- MYO18A (myosin XVIIIA)
- CPSF6 (cleavage and polyadenylation specific factor 6)
- CNTRL (centriolin)
- GRB2 (growth factor receptor bound protein 2)
- BCR (BCR activator of RhoGEF and GTPase)
- CEP43 (centrosomal protein 43)
- STAT1 (signal transducer and activator of transcription 1)
- FGFR1OP2 (FGFR1 oncogene partner 2)
- PLCG1 (phospholipase C gamma 1)
- GAB2 (GRB2 associated binding protein 2)
- PIK3CA (phosphatidylinositol-4,5-bisphosphate 3-kinase catalytic subunit alpha)
- STAT3 (signal transducer and activator of transcription 3)
- TRIM24 (tripartite motif containing 24)

Gene list: Signaling by FGFR1 fusion mutants
